abnormal cardiogenic plate morphology
Mus musculus, Mouse Genome Informatics, Mammalian Phenotype annotations of single-gene genotypes

any structural anomaly of the splanchnic mesodermal thickening which forms cranial and lateral to the developing neural plate; angiogenic cell clusters (aka angioblastic cords) located in a horse-shoe shape configuration in the cardiogenic plate coalesce to form the right and left endocardial heart tubes which then fuse in cephalo-caudal direction to form a single primitive heart tube

Identifier: MP:0012498
Parent terms: is a abnormal cardiovascular development
Child terms with annotated genes: absent cardiogenic plate (1)

Genes whose perturbation gives this phenotype (2):
- Prkar1a (protein kinase, cAMP dependent regulatory, type I, alpha): Prkar1a<tm1Gsm>/Prkar1a<tm1Gsm> PMID:12004056
- Poglut1 (protein O-glucosyltransferase 1): Poglut1<Gt(IST10323G11)Tigm>/Poglut1<Gt(IST10323G11)Tigm> PMID:21490058

Further genes annotated to more specific terms (1):
Pxn
